lacrimoauriculodentodigital syndrome 2
Rattus norvegicus, Rat Genome Database disease ontology annotations

A LADD syndrome that has material basis in heterozygous mutation in the tyrosine kinase domain of the FGFR3 gene on chromosome 4p16 and that is mainly affecting lacrimal glands and ducts, salivary glands and ducts, ears, teeth, and distal limb segments.

Identifier: DOID:0081371
Synonyms: Lacrimo-auriculo-dento-digital syndrome 2; LADD2; LADD Syndrome 2
Parent terms: is a autosomal dominant disease; is a LADD syndrome
Evidence codes: ISO sequence orthology

Genes annotated directly (1):
- Fgfr3 (fibroblast growth factor receptor 3): ISO from OMIM; ISO from ClinVar PMID:10053006
